Cerebral white matter atrophy
Homo sapiens, Human Phenotype Ontology gene annotations

The presence of atrophy (wasting) of the cerebral white matter.

Identifier: HP:0012762
Parent terms: is a Abnormal cerebral white matter morphology
Child terms with annotated genes: Corpus callosum atrophy (32)

Genes with this phenotype in their diseases (32):
- HACE1 (HECT domain and ankyrin repeat containing E3 ubiquitin protein ligase 1): Spastic paraplegia-severe developmental delay-epilepsy syndrome (ORPHA:464282, occasional)
- ALG11 (ALG11 alpha-1,2-mannosyltransferase): ALG11-CDG (ORPHA:280071, occasional)
- CREBBP (CREB binding lysine acetyltransferase): Menke-Hennekam syndrome (ORPHA:592574, very rare)
- PHGDH (phosphoglycerate dehydrogenase): 3-phosphoglycerate dehydrogenase deficiency, infantile/juvenile form (ORPHA:79351, frequent)
- STXBP1 (syntaxin binding protein 1): STXBP1-related developmental and epileptic encephalopathy (ORPHA:599373, occasional)
- BCAP31 (B cell receptor associated protein 31): Severe motor and intellectual disabilities-sensorineural deafness-dystonia syndrome (ORPHA:369939, occasional)
- ASPA (aspartoacylase): Severe Canavan disease (ORPHA:314911, frequent)
- DCX (doublecortin): Lissencephaly type 1 due to doublecortin gene mutation (ORPHA:2148, occasional)
- COG5 (component of oligomeric golgi complex 5): COG5-CDG (ORPHA:263487, occasional)
- TRAPPC11 (trafficking protein particle complex subunit 11): TRAPPC11-related limb-girdle muscular dystrophy R18 (ORPHA:369840, frequent)
- HYCC1 (hyccin PI4KA lipid kinase complex subunit 1): leukodystrophy, hypomyelinating, 5 (OMIM:610532)
- MLC1 (modulator of VRAC current 1): Megalencephalic leukoencephalopathy with subcortical cysts (ORPHA:2478, occasional)
- ERCC8 (ERCC excision repair 8, CSA ubiquitin ligase complex subunit): Cockayne syndrome type 3 (ORPHA:90324, frequent)
- ALG3 (ALG3 alpha-1,3- mannosyltransferase): ALG3-CDG (ORPHA:79321, very rare)
- MYL9 (myosin light chain 9): megacystis-microcolon-intestinal hypoperistalsis syndrome 4 (OMIM:619365, 1/1)
- ATXN2 (ataxin 2): Spinocerebellar ataxia type 2 (ORPHA:98756, occasional)
- SLC6A11 (solute carrier family 6 member 11): Proximal 3p25.3 microdeletion syndrome (ORPHA:435638, occasional)
- GTPBP2 (GTP binding protein 2): Jaberi-Elahi syndrome (OMIM:617988, 3/3)
- HEPACAM (hepatic and glial cell adhesion molecule): Megalencephalic leukoencephalopathy with subcortical cysts (ORPHA:2478, occasional)
- IREB2 (iron responsive element binding protein 2): neurodegeneration, early-onset, with choreoathetoid movements and microcytic anemia (OMIM:618451, 1/1)
- ERCC6 (ERCC excision repair 6, chromatin remodeling factor): Cockayne syndrome type 3 (ORPHA:90324, frequent)
- IBA57 (iron-sulfur cluster assembly factor IBA57): Autosomal recessive spastic paraplegia type 74 (ORPHA:468661, very rare)
- AQP4 (aquaporin 4): Megalencephalic leukoencephalopathy with subcortical cysts (ORPHA:2478, occasional)
- DPM2 (dolichyl-phosphate mannosyltransferase subunit 2, regulatory): Congenital muscular dystrophy with intellectual disability and severe epilepsy (ORPHA:329178, occasional); congenital muscular dystrophy with intellectual disability and severe epilepsy (OMIM:615042)
- NAXE (NAD(P)HX epimerase): encephalopathy, progressive, early-onset, with brain edema and/or leukoencephalopathy, 1 (OMIM:617186, 1/5)
- USP7 (ubiquitin specific peptidase 7): Hao-Fountain syndrome due to 16p13.2 microdeletion (ORPHA:500055, frequent)
- IDH1 (isocitrate dehydrogenase (NADP(+)) 1): Metaphyseal chondromatosis with D-2-hydroxyglutaric aciduria (ORPHA:99646, occasional)
- SLC6A1 (solute carrier family 6 member 1): Proximal 3p25.3 microdeletion syndrome (ORPHA:435638, occasional)
- SLC35A2 (solute carrier family 35 member A2): SLC35A2-CDG (ORPHA:356961, occasional)
- NSUN3 (NOP2/Sun RNA methyltransferase 3): combined oxidative phosphorylation deficiency 48 (OMIM:619012, 1/1)
- PLAA (phospholipase A2 activating protein): PLAA-associated neurodevelopmental disorder (ORPHA:521426, frequent)
- GPRC5B (G protein-coupled receptor class C group 5 member B): Megalencephalic leukoencephalopathy with subcortical cysts (ORPHA:2478, occasional)

Further genes annotated to more specific terms (31):
- AIMP1 (aminoacyl tRNA synthetase complex interacting multifunctional protein 1)
- ALDH18A1 (aldehyde dehydrogenase 18 family member A1)
- ATP8A2 (ATPase phospholipid transporting 8A2)
- CACNA1E (calcium voltage-gated channel subunit alpha1 E)
- CPSF3 (cleavage and polyadenylation specific factor 3)
- CSF1R (colony stimulating factor 1 receptor)
- CST3 (cystatin C)
- DNM1L (dynamin 1L)
- EIF2B4 (eukaryotic translation initiation factor 2B subunit delta)
- EMC1 (ER membrane protein complex subunit 1)
- ESAM (endothelial cell adhesion molecule)
- FA2H (fatty acid 2-hydroxylase)
- GBA2 (glucosylceramidase beta 2)
- GFM2 (GTP dependent ribosome recycling factor mitochondrial GFM2)
- HSD17B4 (hydroxysteroid 17-beta dehydrogenase 4)
- IRF2BPL (interferon regulatory factor 2 binding protein like)
- L2HGDH (L-2-hydroxyglutarate dehydrogenase)
- MAG (myelin associated glycoprotein)
- MAN2B1 (mannosidase alpha class 2B member 1)
- MDH2 (malate dehydrogenase 2)
- NDUFA8 (NADH:ubiquinone oxidoreductase subunit A8)
- NFU1 (NFU1 iron-sulfur cluster scaffold)
- OPA1 (OPA1 mitochondrial dynamin like GTPase)
- PEX16 (peroxisomal biogenesis factor 16)
- POLR3K (RNA polymerase III subunit K)
- PPIB (peptidylprolyl isomerase B)
- SLITRK2 (SLIT and NTRK like family member 2)
- SPOUT1 (SPOUT domain containing methyltransferase 1)
- STUB1 (STIP1 homology and U-box containing protein 1)
- TTC5 (tetratricopeptide repeat domain 5)
- VPS41 (VPS41 subunit of HOPS complex)
